RNF170
Homo sapiens, miEAA, miRTarBase mature

microRNAs (26):
- hsa-miR-1267
- hsa-miR-5698
- hsa-miR-939-3p
- hsa-miR-142-3p
- hsa-miR-218-5p
- hsa-miR-4430
- hsa-miR-18a-3p
- hsa-miR-143-5p
- hsa-miR-3664-5p
- hsa-miR-4423-5p
- hsa-miR-6501-5p
- hsa-miR-6722-5p
- hsa-miR-504-3p
- hsa-miR-3652
- hsa-miR-1343-3p
- hsa-miR-6852-5p
- hsa-miR-6499-3p
- hsa-miR-5693
- hsa-miR-1306-5p
- hsa-miR-660-3p
- hsa-miR-367-5p
- hsa-miR-3135b
- hsa-miR-6783-3p
- hsa-miR-6742-3p
- hsa-miR-122-5p
- hsa-miR-744-3p
